ZFYVE19 (Homo sapiens): relations recorded in curated interaction databases

ZFYVE19 interacts with AHCYL1 (BioGRID) [PMID 22939629]; APBB2 (IntAct) [PMID 32814053]; ATP6V1B2 (BioGRID) [PMID 22939629]; AXIN1 (IntAct/BioGRID) [PMID 26871637]; CAPN7 (IntAct/BioGRID) [PMID 25416956]; CCHCR1 (IntAct/BioGRID) [PMID 25416956, 29892012]; CHMP1B (BioGRID) [PMID 33961781]; CHMP4C (IntAct/DIP) [PMID 24814515]; DPY30 (IntAct/BioGRID) [PMID 32296183]; DSTN (BioGRID) [PMID 22939629]; G6PD (BioGRID) [PMID 22863883]; HNF4A (BIND) [PMID 14988562]; HSPA1A (BioGRID) [PMID 32687490]; HSPA1B (BioGRID) [PMID 32687490]; HSPA7 (BioGRID) [PMID 32687490]; HSPB1 (IntAct) [PMID 32814053]; HTT (IntAct/BioGRID) [PMID 17500595, 23275563, 32814053]; IGBP1 (BioGRID) [PMID 22939629]; LAGE3 (BioGRID) [PMID 22939629]; MITD1 (IntAct/BioGRID) [PMID 25416956, 32296183]; PAK2 (BioGRID) [PMID 22863883]; PRDX5 (BioGRID) [PMID 22939629]; PRNP (BioGRID) [PMID 36543142]; PSMD13 (BioGRID) [PMID 26344197]; RIGI (BioGRID) [PMID 32513696].
ZFYVE19 interacts with RPS27A (BioGRID) [PMID 22939629]; SEC24C (BioGRID) [PMID 22939629]; SFN (BioGRID) [PMID 22863883]; SNCA (BioGRID) [PMID 36634849]; SULT1A1 (BioGRID) [PMID 22939629]; TGM2 (BioGRID) [PMID 22863883]; TRIM55 (BioGRID) [PMID 31391242]; TRIM63 (BioGRID) [PMID 31391242]; TTC1 (BioGRID) [PMID 22939629]; TTC9C (BioGRID) [PMID 22939629]; TYMS (BioGRID) [PMID 22939629]; UBA2 (BioGRID) [PMID 22939629]; UBA52 (BioGRID) [PMID 22939629]; UBB (BioGRID) [PMID 22939629]; UBC (BioGRID) [PMID 22939629]; UBE2A (BioGRID) [PMID 22939629]; UBE2B (BioGRID) [PMID 22939629]; UBE2C (BioGRID) [PMID 22939629]; UBE2D1 (BioGRID) [PMID 22939629]; UBE2V2 (BioGRID) [PMID 22939629]; UBE4B (BioGRID) [PMID 22939629]; UBQLN2 (BioGRID) [PMID 22939629]; UBQLN4 (BioGRID) [PMID 22939629]; UBXN1 (BioGRID) [PMID 22939629]; UBXN7 (BioGRID) [PMID 22939629].
ZFYVE19 interacts with UCHL3 (BioGRID) [PMID 22939629]; UFC1 (BioGRID) [PMID 22939629]; UFM1 (BioGRID) [PMID 22939629]; UNK (BioGRID) [PMID 22939629]; USP34 (BioGRID) [PMID 22939629]; USP9X (BioGRID) [PMID 22939629]; VPS4A (IntAct/DIP/BioGRID) [PMID 24814515, 26186194, 28514442, 33961781, 35271311]; VPS4B (IntAct/BioGRID) [PMID 22939629, 25416956, 31515488, 32296183]; VTA1 (BioGRID) [PMID 33961781]; YAP1 (BioGRID) [PMID 22939629]; YTHDC1 (BioGRID) [PMID 34048709]; YWHAZ (BioGRID) [PMID 22863883]; ZDHHC17 (IntAct/BioGRID) [PMID 24705354].